superficial stratum of SePal
Mus musculus, Enrichr library Allen Brain Atlas

Set type: genes expressed above or below the brain average in a brain structure
Resource: http://www.brain-map.org/

Up-regulated or higher (301):
Aaas, Aadac, Accs, Acer3, Acsm5, Acy1, Adam12, Adamts18, Adcy5, Adora2a, Afm, Alkbh8, Alox12, Alx3, Ang, Angptl7, Apex2, Aqp7, Arl6, Armcx3, Art5, Atp6v0a4, Avpr1a, Bcl11b, Bet1,
Birc3, Boc, Bpifb1, Brdt, Bsnd, C17ORF58, C1ORF53, C1qtnf3, C20ORF195, C2ORF44, C2ORF73, Cartpt, Cav1, Cbr3, Ccdc146, Ccl19, Cd300ld, Cd53, Cd74, Cdhr3, Cdx4, Cebpe, Chad, Chmp1b, Chn2,
Chpt1, Cinp, Clcc1, Cln3, Col4a2, Colec11, Crabp2, Crip1, Crisp2, Crybg3, Ctns, Cxcl10, Cxcr2, Cyp26a1, Ddx5, Degs2, Depdc7, Derl3, Dmbt1, Dpp4, Dpyd, Dram1, Drd1, Drd2, Drd3,
Ears2, Ebf4, Efhc2, Efhd1, Emp3, Eno4, Enox2, Ercc8, Erlin1, F3, Fastkd5, Fcgr2b, Fgd6, Fgf8, Fgl2, Filip1, Flrt3, Foxl1, Foxs1, Fxyd4, Fzd10, Galnt4, Gbx1, Gcnt3, Gdpd3,
Gnal, Gng7, Gpbp1l1, Gpr149, Gpr6, Gpr83, Gpr88, Gprin3, Grap2, Hacl1, Haus4, Hck, Heatr1, Hoxa10, Hscb, Hsd3b1, Hsd3b7, Htr4, Hyal2, Ifit1bl2, Il13ra1, Il17b, Il1rl1, Inf2, Insl5,
Isl1, Islr, Itgal, Itk, Jmjd8, Kcna5, Kcne4, KIAA1751, Klhl10, Kprp, Krt14, Krt15, Kti12, Lamb2, Lamc3, Lats2, Lcn2, Ldb2, Lenep, LGALS9B, Lhx6, Lingo3, Lipt1, Lman1l, Lox,
Lrrc10, Lrrc38, Lrrc63, Mapk7, Masp2, Mbd3l1, Mchr1, Mcm4, Mettl21a, Mfsd6l, MGC50722, Atr, MMP23B, Mob3b, Mogat1, MRGPRX4, Ms4a8a, Mtm1, Muc13, Mustn1, Myl12b, MZT2A, Naaladl2, Nfkbid, Nhej1,
Nipal4, Nipsnap3a, Nlrp9b, Noxa1, Npy1r, Nr2c1, Nrg4, Ntrk1, Nudcd2, Nufip1, Nufip2, Nupr1, Odf1, OR1I1, Or52i2, Or6s1, Orc5, Otof, Pacrgl, Panx3, Pck1, Pde10a, Pdia5, Pdik1l, Pdyn,
Pebp4, Peli1, Peli2, Penk, Pgc, Phf2, Phlda1, Pik3cg, Pla2g3, Plac1, Pold1, Pou2f3, Pou3f4, Ppp1r2, Prap1, Prom2, Prss36, Psma8, Pttg1ip, Pus10, Pwp1, Rarb, Rarres2, Rasd2, REG1A,
Rgs20, Rgs9, Ric8b, Ripk3, Rlbp1, Rnase1, Rnasel, Robo1, Rtl3, Sass6, Scara5, Serpina9, Sertad4, Sft2d2, Sgcd, Sgcz, Shq1, Shroom1, Sigirr, Slc16a10, Slc18a3, Slc22a2, Slc25a24, Slc25a29, Slc26a3,
Slc2a9, Slc5a11, Slc5a2, Slc6a13, Slc6a6, Smc5, Smc6, Smtn, Smurf2, Snx11, Snx25, Spaca7, Spag11b, Ssh1, Stab1, Syde2, Sytl5, Tac1, Tacr1, Tbc1d10c, Tcerg1l, Tcf21, Terf1, Thap1, Tmem121,
Tmem161b, Tmod1, Tmtc2, Tomm70a, Trat1, Tspan32, Ttll4, Txnrd2, Tyw1, Upb1, Usp50, Vav1, Vezf1, Vkorc1, Vps37c, Wdr72, Wfs1, Wnt16, Wnt2, Xpc, Ythdf2, Zbp1, Zcrb1, Zg16, Zp2,
Zswim6

Down-regulated or lower (300):
Ankrd35, Atg3, Maea, Bicdl1, Orai3, Sele, Wls, Tbc1d25, 6430548M08Rik, Naxe, Spns2, Septin7, Fn3k, Mrpl52, Rhobtb1, Psd4, Casc3, Odf2, Ush2a, CYHR1, Cwf19l2, Htra2, Astn2, Samm50, Atg4b,
Polr1c, Taf4b, Flot2, Cbx4, Stx8, Pla2g7, Apba1, Lrrcc1, Zfp704, Scel, Tulp4, Mast1, Zbtb4, Dvl1, Preb, Lrrc23, Drg2, Cd82, Sema4d, Tm4sf1, Ndufa6, Clasp1, Tmem102, Ttll7, Aifm3,
Mrgprf, Psmb3, Kcnq2, Tmem163, Atp6v1g2, Cdk16, Kremen2, Kctd3, Blnk, Zbtb6, Irak4, Tigd2, Slc12a2, Slc2a6, Serpini1, Cdk5rap2, Zcchc2, Klhl4, Antxr1, Scfd2, Mrps34, Plcxd3, Insr, Nox3, Lamp1,
Spin4, Rap1gap2, Adprhl1, Phf20, Glt8d2, Aldh7a1, Ppfibp2, Rbfa, Nudt12, Foxi2, Ipmk, Inhbb, Apex1, Tut4, Prkca, Ncor2, Wscd1, Polr2a, FAM205A, Crygc, Gpatch2, Il12b, Kif1c, Foxr2, Dapk3,
Mybl2, Prokr1, Ephb2, Ttc33, Gdpd2, Tcea2, Insig1, Sh3gl2, Hmx3, Cript, Zfp512, Sanbr, Cntn2, Sack1e, Hmbox1, Clk3, Trim14, Sgms2, Fads3, Eif4b, Pcsk6, ZNF773, Mbd1, Cadps, Srp19,
Septin3, Armc3, Kcnn1, Actr6, Tle6, Ubxn8, Clcn7, Inpp5e, Mrm1, Usp14, Igfals, Zfp128, Arfip1, Cpeb3, Grm8, Marchf1, Mrrf, Chrna4, Zfp609, Scml4, Nat2, Chst8, Bbs1, Vps13a, Sec23a,
Cul9, CCT8L2, Zmat2, Kif3c, Gls2, Stk39, Nckipsd, Htr2b, Slc24a1, Pgk1, Ak8, Sv2b, Eme1, Rdm1, Amtn, Stard10, Anks1, Trim16, Slc2a2, Otx2, Tbata, Ddhd2, Stoml2, Glrx3, Flywch2,
Tubb4a, Lig3, Ltn1, Adsl, Lrrc8b, Adipor2, Tsen2, Tmem59l, Npnt, Cpeb1, Ap1g2, Cdkl1, Dock9, Pdgfa, Hipk2, Sgsm3, Hddc2, UTP14C, Poglut1, Styk1, Bach1, Rtp4, Bend6, Hcn1, Klhl26,
Pcdha7, Fktn, Frmd5, Fndc4, Cnot2, Limk1, Mical2, Iqgap1, Ptpn14, Sec24b, Nfic, Gnat1, Ltbp3, Ttc19, Met, Myo7a, Ebf3, Bcap31, Shprh, CXORF21, Elovl7, Ptpn3, Fam149a, Sgpp2, Herc2,
Ankrd13d, Ablim1, Anln, Pcdhgc4, Dip2a, Rnd1, Chchd7, Inpp5d, Cdk5, Nars1, Nsrp1, Amph, Scamp1, Or56a3, Sema4f, Fnbp1, Otud7b, Gnas, Clk1, Syt5, Rbmx, Ina, Dars1, Selenom, Pomp,
Mtrr, Kcnh7, Uncx, Gria4, Papln, Npdc1, Nrn1, Dhx37, Sqle, Cdh22, Lax1, Tubb2b, Polr2f, Tpcn1, Ltbp4, Kcna2, Fastkd1, Efr3a, C11ORF95, Lrfn2, Cisd3, Ubash3b, Rwdd1, Dixdc1, Allc,
Tbc1d1, Kcnj3, Mpdz, Rdx, Polr3k, Fam107b, Taf6l, Hsh2d, Ypel4, Pex5l, Trim3, Ei24, Slc30a3, Acaca, Atp13a2, Tmem8b, Klc2, Dolk, Hsd11b2, Pard6a, Efna5, Pgap6, Ddx59, Cdr2, Trim50
